Gastrointestinal Neoplasms
Homo sapiens, Rat Genome Database disease ontology annotations

Tumors or cancer of the GASTROINTESTINAL TRACT, from the MOUTH to the ANAL CANAL.

Identifier: DOID:9006796
Synonyms: Gastrointestinal Cancer; Gastrointestinal Cancers; Gastrointestinal Neoplasm
Parent terms: is a gastrointestinal system disease; is a Digestive System Neoplasms
Child terms with annotated genes: gastrointestinal system benign neoplasm (2506); Zollinger-Ellison syndrome (3); gastrointestinal system cancer (11998); Gallbladder Neoplasms (80); Esophageal Neoplasms (5805); Stomach Neoplasms (6769); Intestinal Neoplasms (4627); Blue Rubber Bleb Nevus Syndrome (2); Multiple Polyps and Recurrent Inflammatory Fibroid, Gastrointestinal (1); gastrointestinal stromal tumor (79)
Further genes annotated only to more specific terms: 12168
Evidence codes: EXP inferred from experiment; IAGP association of genotype and phenotype; IEP expression pattern; IMP mutant phenotype; ISO sequence orthology; TAS traceable author statement

Genes annotated directly (11):
- HIC1 (HIC ZBTB transcriptional repressor 1): EXP from CTD PMID:21297660
- CXCR4 (C-X-C motif chemokine receptor 4): ameliorates, IMP PMID:15994964
- PTEN (phosphatase and tensin homolog): TAS PMID:16847462
- APC (APC regulator of Wnt signaling pathway): EXP from CTD PMID:21297660
- PTCH1 (patched 1): ISO PMID:19321799
- GDF15 (growth differentiation factor 15): EXP from CTD PMID:24440808
- KIT (KIT proto-oncogene, receptor tyrosine kinase): IAGP PMID:9697690
- ERBB2 (erb-b2 receptor tyrosine kinase 2): EXP from CTD PMID:21673877
- ERCC1 (ERCC excision repair 1, endonuclease non-catalytic subunit): disease progression, IEP PMID:20461087
- CD44 (CD44 molecule (IN blood group)): IEP PMID:18091389
- PIK3CA (phosphatidylinositol-4,5-bisphosphate 3-kinase catalytic subunit alpha): TAS PMID:16847462
